Set: hsa-miR-1258
Species: Homo sapiens
Database: Harmonizome dataset TargetScan Predicted Conserved microRNA Targets
Description: microRNA 1258. microRNAs (miRNAs) are short (20-24 nt) non-coding RNAs that are involved in post-transcriptional regulation of gene expression in multicellular organisms by affecting both the stability and translation of mRNAs. miRNAs are transcribed by RNA polymerase II as part of capped and polyadenylated primary transcripts (pri-miRNAs) that can be either protein-coding or non-coding. The primary transcript is cleaved by the Drosha ribonuclease III enzyme to produce an approximately 70-nt stem-loop precursor miRNA (pre-miRNA), which is further cleaved by the cytoplasmic Dicer ribonuclease to generate the mature miRNA and antisense miRNA star (miRNA*) products. The mature miRNA is incorporated into a RNA-induced silencing complex (RISC), which recognizes target mRNAs through imperfect base pairing with the miRNA and most commonly results in translational inhibition or destabilization of the target mRNA. The RefSeq represents the predicted microRNA stem-loop. [provided by RefSeq, Sep 2009] (NCBI Entrez Gene Database, 100302172)
Link: http://www.targetscan.org/cgi-bin/targetscan/vert_70/targetscan.cgi?mirg=hsa-miR-1258
Set type: microRNA
Association: target gene-microRNA associations predicted using conserved miRNA seed sequences
Measurement: association by computational motif search

Genes (124):
PTBP3, RYBP, MAP7D3, LDHAL6A, TCF7L2, GIT2, SLC6A15, SPEN, ADCY7, FREM3, CLIC4, HERPUD2, ADAMTS6, BNIP3L, L3MBTL1, KYAT3, DLG5, CSDC2, SGSM2, ANKRD34B, VPS26B, ZNF345, FZD10, SRSF1, SLC22A8,
MBTD1, IPPK, MBP, E2F1, NCAPG, KLRG1, NAALADL2, KIF21A, UBE2H, ASH1L, LMX1A, CLSTN2, GNG2, GRIA4, NWD2, CPSF2, PPP2R5E, TCF12, NHLRC3, ZNF148, TGFBR1, BMPR2, KANSL1L, ZHX2, FOXO3,
EIF4E, ZMYND11, FAM222A, PSD3, KIAA1671, SLC25A25, PPP1R8, ASCL1, MYORG, TMBIM6, RIMS3, LRATD1, CKB, GPM6B, SAR1A, FLT1, DAG1, PLEKHA8, TCAIM, TMEM170B, ZNF212, SH2D4B, UBE2G1, CYB5D1, SHISA9,
COG5, SEMA6A, TMEM184C, ZFHX4, PIK3C2B, SCRN1, ERG, MME, FOXJ3, NUP50, PEA15, PLLP, JUN, CNNM4, ESRRG, RIOX2, ZNF652, YWHAZ, NRK, CRTC3, SCAI, ANKRD40, NDFIP1, ZNF516, MTDH,
PTPN3, NR3C1, ADRA2A, PTPN20, TSPYL4, ZDHHC8, BSN, CALCOCO2, MED29, LIN54, PLA2G12A, SPATA13, FMNL3, FRMPD4, ARID2, ANTXR2, ATP2A2, XIAP, PIK3C2A, DICER1, ZIC4, GPR107, MMP16, ONECUT2
